Gene set: SC-30169 (NR0B2)
Species: Homo sapiens
Database: Harmonizome dataset NURSA Protein Complexes
Set type: protein complex
Association: protein-protein complex associations by identification of protein in complex recovered using IP-MS
Measurement: protein complex by immuno-precipitation followed by mass spectrometry

Genes (49):
- LMNA (lamin A/C)
- TUBB (tubulin beta class I)
- MXRA5 (matrix remodeling associated 5)
- SEPTIN2 (septin 2)
- TNS1 (tensin 1)
- HSPA6 (heat shock protein family A (Hsp70) member 6)
- XRCC6 (X-ray repair cross complementing 6)
- FHIP1A (FHF complex subunit HOOK interacting protein 1A)
- TUBA3E (tubulin alpha 3e)
- SERPINC1 (serpin family C member 1)
- ATP6V1E1 (ATPase H+ transporting V1 subunit E1)
- ELOC (elongin C)
- FAN1 (FANCD2 and FANCI associated nuclease 1)
- EVI5 (ecotropic viral integration site 5)
- CUX1 (cut like homeobox 1)
- AKNA (AT-hook transcription factor)
- HSPA2 (heat shock protein family A (Hsp70) member 2)
- C4B (complement C4B (Chido/Rodgers blood group))
- HNRNPR (heterogeneous nuclear ribonucleoprotein R)
- PCDHA10 (protocadherin alpha 10)
- METTL14 (methyltransferase 14, N6-adenosine-methyltransferase non-catalytic subunit)
- RTCB (RNA 2',3'-cyclic phosphate and 5'-OH ligase)
- RPN1 (ribophorin I)
- TCOF1 (treacle ribosome biogenesis factor 1)
- DSG2 (desmoglein 2)
- HSPA5 (heat shock protein family A (Hsp70) member 5)
- JUP (junction plakoglobin)
- FLNA (filamin A)
- SPATA31A7 (SPATA31 subfamily A member 7)
- CLUH (CLUH binding protein of NUMT mRNA)
- NXF1 (nuclear RNA export factor 1)
- PTBP1 (polypyrimidine tract binding protein 1)
- HSPA1B (heat shock protein family A (Hsp70) member 1B)
- DCD (dermcidin)
- DDX1 (DEAD-box helicase 1)
- CAND1 (cullin associated and neddylation dissociated 1)
- ZNF221 (zinc finger protein 221)
- SEC31A (SEC31 homolog A, COPII component)
- RANBP9 (RAN binding protein 9)
- SELENOV (selenoprotein V)
- PKP3 (plakophilin 3)
- HSPA8 (heat shock protein family A (Hsp70) member 8)
- FER1L5 (fer-1 like family member 5)
- STXBP5L (syntaxin binding protein 5L)
- TSLIG3B (tRNA splicing ligase complex subunit 3B)
- CTNNB1 (catenin beta 1)
- TOP2A (DNA topoisomerase II alpha)
- TFG (trafficking from ER to golgi regulator)
- APOF (apolipoprotein F)
